Organism: Xenopus laevis
Source: Alliance of Genome Resources disease annotations
Evidence codes: IEA electronic annotation

Associated genes (1):
- adar.S (adenosine deaminase, RNA-specific S homeolog): implicated via orthology, IEA based on ADAR (Hsa)

Disease: dyschromatosis symmetrica hereditaria
A pigmentation disease characterized by progressively pigmented and depigmented macules, often mixed in a reticulate pattern, concentrated on the dorsal extremities.
Identifier: DOID:0060257
Synonyms: DSH; DSH1; Dyschromatosis Symmetrica Hereditaria 1; Familial reticulate acropigmentation of Dohi; RAD; reticulate acropigmentation of Dohi
Parent terms: is a pigmentation disease
